Kinase: MAPKAPK5 (MAPK activated protein kinase 5)
Species: Homo sapiens
Database: KEA3, mentha library
Content: binding partners from mentha

Interacting proteins (21):
- CDCA8 (cell division cycle associated 8)
- MAPK6 (mitogen-activated protein kinase 6)
- ZNF576 (zinc finger protein 576)
- TP53 (tumor protein p53)
- SRPK1 (SRSF protein kinase 1)
- SRPK2 (SRSF protein kinase 2)
- MAPK14 (mitogen-activated protein kinase 14)
- HSPB1 (heat shock protein family B (small) member 1)
- RPL13 (ribosomal protein L13)
- MAPKAPK5 (MAPK activated protein kinase 5)
- MAPK1 (mitogen-activated protein kinase 1)
- HSPB2 (heat shock protein family B (small) member 2)
- MAPKAPK2 (MAPK activated protein kinase 2)
- PKM (pyruvate kinase M1/2)
- MAPK4 (mitogen-activated protein kinase 4)
- ZNF282 (zinc finger protein 282)
- TAB1 (TGF-beta activated kinase 1 (MAP3K7) binding protein 1)
- NEURL4 (neuralized E3 ubiquitin protein ligase 4)
- LSR (lipolysis stimulated lipoprotein receptor)
- MAPK9 (mitogen-activated protein kinase 9)
- EIF4EBP1 (eukaryotic translation initiation factor 4E binding protein 1)
